GO term: folate transmembrane transport
Species: Mus musculus
Database: Gene Ontology annotations
Description: The process in which a folic acid, or one of its derivatives (dihydrofolate, tetrahydrofolate, methylene-tetrahydrofolate or methyl-tetrahydrofolate) is transported across a membrane.
Identifier: GO:0098838
Parent terms: is a folic acid transport; is a vitamin transmembrane transport; is a carboxylic acid transmembrane transport
Child terms with annotated genes: folate import across plasma membrane (3); folate import into mitochondrion (1)
Aspect: biological process
Evidence codes: IDA direct assay; IEA electronic annotation; ISO sequence orthology; ISS sequence or structural similarity

Genes annotated directly (3):
- Slc19a1 (solute carrier family 19 (folate transporter), member 1): involved in, IDA PMID:9111015; IDA PMID:9748272; IEA; ISO
- Abcc5 (ATP-binding cassette, sub-family C member 5): involved in, ISS; IEA; ISO
- Slc46a1 (solute carrier family 46, member 1): involved in, IEA; ISO

Further genes annotated to more specific terms (2):
- Slc25a32 (solute carrier family 25, member 32)
- Lrp2 (low density lipoprotein receptor-related protein 2)
